Organism: Homo sapiens
Source: miEAA, GO Annotations indirect mature

microRNAs (130):
- hsa-let-7b-5p
- hsa-miR-101-5p
- hsa-miR-106b-5p
- hsa-miR-122-5p
- hsa-miR-1229-3p
- hsa-miR-125a-3p
- hsa-miR-126-5p
- hsa-miR-1275
- hsa-miR-128-3p
- hsa-miR-130a-3p
- hsa-miR-130b-3p
- hsa-miR-155-5p
- hsa-miR-17-5p
- hsa-miR-181a-5p
- hsa-miR-181b-5p
- hsa-miR-181c-5p
- hsa-miR-181d-5p
- hsa-miR-192-5p
- hsa-miR-194-3p
- hsa-miR-197-3p
- hsa-miR-20a-5p
- hsa-miR-20b-5p
- hsa-miR-21-5p
- hsa-miR-2115-5p
- hsa-miR-215-3p
- hsa-miR-215-5p
- hsa-miR-216a-3p
- hsa-miR-26b-5p
- hsa-miR-27a-3p
- hsa-miR-27b-3p
- hsa-miR-301a-3p
- hsa-miR-301b-3p
- hsa-miR-302c-5p
- hsa-miR-3135b
- hsa-miR-3143
- hsa-miR-3147
- hsa-miR-3149
- hsa-miR-3170
- hsa-miR-3183
- hsa-miR-330-3p
- hsa-miR-342-5p
- hsa-miR-3652
- hsa-miR-3663-5p
- hsa-miR-3666
- hsa-miR-3681-3p
- hsa-miR-370-5p
- hsa-miR-371a-5p
- hsa-miR-371b-5p
- hsa-miR-372-5p
- hsa-miR-373-5p
- hsa-miR-3929
- hsa-miR-3934-5p
- hsa-miR-3977
- hsa-miR-4264
- hsa-miR-4278
- hsa-miR-4295
- hsa-miR-4423-5p
- hsa-miR-4425
- hsa-miR-4430
- hsa-miR-4447
- hsa-miR-4472
- hsa-miR-4477a
- hsa-miR-4478
- hsa-miR-4525
- hsa-miR-454-3p
- hsa-miR-4651
- hsa-miR-4664-5p
- hsa-miR-4665-5p
- hsa-miR-4716-5p
- hsa-miR-4723-3p
- hsa-miR-4723-5p
- hsa-miR-4795-3p
- hsa-miR-4797-3p
- hsa-miR-496
- hsa-miR-5010-5p
- hsa-miR-504-3p
- hsa-miR-516a-3p
- hsa-miR-516b-3p
- hsa-miR-5190
- hsa-miR-519d-3p
- hsa-miR-520d-5p
- hsa-miR-524-5p
- hsa-miR-543
- hsa-miR-548at-5p
- hsa-miR-548az-5p
- hsa-miR-548t-5p
- hsa-miR-5572
- hsa-miR-5587-5p
- hsa-miR-5693
- hsa-miR-600
- hsa-miR-6073
- hsa-miR-608
- hsa-miR-6131
- hsa-miR-616-5p
- hsa-miR-625-5p
- hsa-miR-632
- hsa-miR-6501-5p
- hsa-miR-6728-3p
- hsa-miR-6737-5p
- hsa-miR-6747-5p
- hsa-miR-6756-5p
- hsa-miR-6766-5p
- hsa-miR-6769b-3p
- hsa-miR-6773-3p
- hsa-miR-6782-5p
- hsa-miR-6789-5p
- hsa-miR-6801-5p
- hsa-miR-6812-5p
- hsa-miR-6816-3p
- hsa-miR-6819-5p
- hsa-miR-6824-5p
- hsa-miR-6825-5p
- hsa-miR-6843-3p
- hsa-miR-6848-3p
- hsa-miR-6855-5p
- hsa-miR-6870-5p
- hsa-miR-6894-5p
- hsa-miR-7106-5p
- hsa-miR-7111-3p
- hsa-miR-7111-5p
- hsa-miR-7154-3p
- hsa-miR-7162-5p
- hsa-miR-744-3p
- hsa-miR-764
- hsa-miR-765
- hsa-miR-766-5p
- hsa-miR-7847-3p
- hsa-miR-8080
- hsa-miR-92a-2-5p
- hsa-miR-93-5p

microRNA set: peptidyl-lysine acetyltransferase activity (GO:0052858)
